# PGR (progesterone receptor)

Organism: Homo sapiens
Source: DoRothEA
Confidence scale: A (highest, curated) to E (lowest, predicted from motifs or co-expression)

Confidence A, negative mode of regulation (1):
- CYP19A1 (cytochrome P450 family 19 subfamily A member 1)

Confidence A, positive mode of regulation (10):
BCL2, CCND1, ESR1, HLTF, IGFBP1, KLK3, MYC, RLN1, RLN2, VEGFA
